Disease: decubitus ulcer
Species: Homo sapiens
Database: Rat Genome Database disease ontology annotations
Description: A chronic ulcer of skin where the ulcer is an ulceration of tissue deprived of adequate blood supply by prolonged pressure.
Identifier: DOID:8717
Synonyms: Bedsore; bed sore; Bedsores; bed sores; decubitus (pressure) ulcer; decubitus ulcer any site
Parent terms: is a chronic ulcer of skin
Evidence codes: IEP expression pattern; ISO sequence orthology

Genes annotated directly (5):
- IL10 (interleukin 10): ISO PMID:26177082
- VEGFA (vascular endothelial growth factor A): IEP PMID:12692851; ISO PMID:23740668
- KDR (kinase insert domain receptor): IEP PMID:12692851
- FGF2 (fibroblast growth factor 2): ISO PMID:23740668
- HIF1A (hypoxia inducible factor 1 subunit alpha): ISO PMID:20223667
